GO term: plus-end directed microfilament motor activity
Species: Bos taurus
Database: Gene Ontology annotations
Description: A motor activity that generates movement along a microfilament towards the plus end, driven by ATP hydrolysis. The minus end of an actin filament is the end that does not preferentially add actin monomers.
Identifier: GO:0060002
Synonyms: barbed-end directed actin-filament motor activity; plus-end directed actin-filament motor activity
Parent terms: is a microfilament motor activity
Aspect: molecular function
Evidence codes: IBA biological aspect of ancestor; IDA direct assay; IEA electronic annotation

Genes annotated directly (3):
- MYO19 (myosin XIX): enables, IEA
- MYO3A (myosin IIIA): enables, IEA
- MYO10 (myosin X): enables, IDA PMID:11457842; IBA
